Gene list: Mouse Motor Cortex-cluster-Sncg+ Calb1+ GABAergic Neuron 2
Species: Mus musculus
Database: Enrichr library Azimuth 2023
Set type: marker genes of a cell type
Resource: https://azimuth.hubmapconsortium.org/

Genes (9):
- Adarb2 (adenosine deaminase, RNA-specific, B2)
- Cadps2 (Ca2+-dependent activator protein for secretion 2)
- Calb1 (calbindin 1)
- Cnr1 (cannabinoid receptor 1)
- Cpne5 (copine V)
- Gria3 (glutamate receptor, ionotropic, AMPA3 (alpha 3))
- Megf10 (multiple EGF-like-domains 10)
- Sncg (synuclein, gamma)
- Stk32a (serine/threonine kinase 32A)
